# DAB complex

Organism: Homo sapiens
Source: Harmonizome dataset CORUM Protein Complexes
Set type: protein complex
Association: protein-protein complex associations from curated complexes
Measurement: association by literature curation

Genes (16):
TAF7, GTF2A1, TAF9, TBP, TAF3, GTF2A2, TAF11, TAF4, TAF1, TAF2, TAF13, TAF12, GTF2B, TAF6, TAF5, TAF10

Link: http://mips.helmholtz-muenchen.de/genre/proj/corum/complexdetails.html?id=493
